regulation of chondrocyte development
Rattus norvegicus, Gene Ontology annotations

Any process that modulates the rate, frequency, or extent of the process whose specific outcome is the progression of a chondrocyte over time, from its commitment to its mature state. Chondrocyte development does not include the steps involved in committing a chondroblast to a chondrocyte fate.

Identifier: GO:0061181
Parent terms: is a regulation of chondrocyte differentiation; is a regulation of cell development
Regulates: regulates chondrocyte development
Child terms with annotated genes: negative regulation of chondrocyte development (3); positive regulation of chondrocyte development (1); regulation of chondrocyte hypertrophy (1)
Aspect: biological process
Evidence codes: IEA electronic annotation; ISO sequence orthology

Genes annotated directly (3):
- Axin2 (axin 2): acts upstream of or within, ISO
- Rflna (refilin A): involved in, IEA
- Rflnb (refilin B): involved in, IEA

Further genes annotated to more specific terms (2):
- Smad7 (SMAD family member 7)
- Pthlh (parathyroid hormone-like hormone)
